Gene set: dendritic cells lymphoid CD8a+
Species: Mus musculus
Database: Enrichr library Mouse Gene Atlas
Set type: genes expressed above or below average in a tissue or tissue sample
Resource: http://biogps.org/downloads/

Genes (142):
- Nabp1 (nucleic acid binding protein 1)
- Mycl (Mycl proto-oncogene, bHLH transcription factor)
- D6Ertd474e (DNA segment, Chr 6, ERATO Doi 474, expressed)
- Lrba (LPS-responsive beige-like anchor)
- LOC100503647
- Atf7ip (activating transcription factor 7 interacting protein)
- Ube4b (ubiquitination factor E4B)
- Htr7 (5-hydroxytryptamine (serotonin) receptor 7)
- Tsc22d1 (TSC22 domain family, member 1)
- Ly75 (lymphocyte antigen 75)
- Sdad1 (SDA1 domain containing 1)
- Flt3 (FMS-like tyrosine kinase 3)
- D1Ertd218e (DNA segment, Chr 1, ERATO Doi 218, expressed)
- Kbtbd11 (kelch repeat and BTB (POZ) domain containing 11)
- Zbtb46 (zinc finger and BTB domain containing 46)
- Erlin1 (ER lipid raft associated 1)
- Trib1 (tribbles pseudokinase 1)
- Dna2 (DNA replication helicase/nuclease 2)
- D2Ertd295e (DNA segment, Chr 2, ERATO Doi 295, expressed)
- 1810015A16Rik (RIKEN cDNA 1810015A16 gene)
- Ptdss1 (phosphatidylserine synthase 1)
- Rala (Ras like proto-oncogene A)
- Rnf144b (ring finger protein 144B)
- Tmem39a (transmembrane protein 39a)
- 9430087J23Rik (RIKEN cDNA 9430087J23 gene)
- Prr5l (proline rich 5 like)
- Tmem19 (transmembrane protein 19)
- 4833412E19Rik (RIKEN cDNA 4833412E19 gene)
- Sh3bp1 (SH3-domain binding protein 1)
- Rab43 (RAB43, member RAS oncogene family)
- Prcp (prolylcarboxypeptidase (angiotensinase C))
- Wdfy4 (WD repeat and FYVE domain containing 4)
- Lrrk1 (leucine-rich repeat kinase 1)
- Txndc17 (thioredoxin domain containing 17)
- D130012P04Rik (RIKEN cDNA D130012P04 gene)
- Ncoa7 (nuclear receptor coactivator 7)
- Arhgap22 (Rho GTPase activating protein 22)
- Dpp4 (dipeptidylpeptidase 4)
- Nav1 (neuron navigator 1)
- Plxnc1 (plexin C1)
- Ucp2 (uncoupling protein 2 (mitochondrial, proton carrier))
- 4930448E06Rik (RIKEN cDNA 4930448E06 gene)
- C76662 (expressed sequence C76662)
- Xcr1 (chemokine (C motif) receptor 1)
- Hps5 (HPS5, biogenesis of lysosomal organelles complex 2 subunit 2)
- Prkar2a (protein kinase, cAMP dependent regulatory, type II alpha)
- Kndc1 (kinase non-catalytic C-lobe domain (KIND) containing 1)
- Fbxw11 (F-box and WD-40 domain protein 11)
- Mapre2 (microtubule-associated protein, RP/EB family, member 2)
- C530007A02Rik (RIKEN cDNA C530007A02 gene)
- Srsf11 (serine and arginine-rich splicing factor 11)
- 4933421D24Rik (RIKEN cDNA 4933421D24 gene)
- Grk3 (G protein-coupled receptor kinase 3)
- Fndc7 (fibronectin type III domain containing 7)
- Gm5602 (predicted gene 5602)
- Treml4 (triggering receptor expressed on myeloid cells-like 4)
- Stat3 (signal transducer and activator of transcription 3)
- 2310031A07Rik (RIKEN cDNA 2310031A07 gene)
- Ffar4 (free fatty acid receptor 4)
- Hps3 (HPS3, biogenesis of lysosomal organelles complex 2 subunit 1)
- H2-DMa (histocompatibility 2, class II, locus DMa)
- Etv3 (ets variant 3)
- Dpy19l1 (dpy-19 like C-mannosyltransferase 1)
- Plbd1 (phospholipase B domain containing 1)
- Ocstamp (osteoclast stimulatory transmembrane protein)
- Mthfs (5, 10-methenyltetrahydrofolate synthetase)
- Tlr3 (toll-like receptor 3)
- Gcsam (germinal center associated, signaling and motility)
- Gm36723 (predicted gene, 36723)
- Itga4 (integrin alpha 4)
- Cxcl9 (C-X-C motif chemokine ligand 9)
- Gpr107 (G protein-coupled receptor 107)
- Gm20555 (predicted gene, 20555)
- Atox1 (antioxidant 1 copper chaperone)
- Psmb8 (proteasome (prosome, macropain) subunit, beta type 8 (large multifunctional peptidase 7))
- 1810064F22Rik (RIKEN cDNA 1810064F22 gene)
- Stx17 (syntaxin 17)
- Arhgef11 (Rho guanine nucleotide exchange factor 11)
- 4930470B04Rik (RIKEN cDNA 4930470B04 gene)
- Arid4a (AT-rich interaction domain 4A)
- Tasl2 (TLR adaptor interacting with endolysosomal SLC15A4 2)
- Unc119b (unc-119 lipid binding chaperone B)
- Rtn4 (reticulon 4)
- Idh2 (isocitrate dehydrogenase 2 (NADP+), mitochondrial)
- LOC552909
- Gzmk (granzyme K)
- Ece1 (endothelin converting enzyme 1)
- Traf1 (TNF receptor-associated factor 1)
- Ctdp1 (CTD phosphatase subunit 1)
- C78200 (expressed sequence C78200)
- Cd207 (CD207 antigen)
- Kdm3b (KDM3B lysine (K)-specific demethylase 3B)
- Igdcc4 (immunoglobulin superfamily, DCC subclass, member 4)
- Ifng (interferon gamma)
- 2310061A09RIK
- Ccdc88a (coiled coil domain containing 88A)
- Cdk13 (cyclin dependent kinase 13)
- Zfp516 (zinc finger protein 516)
- Dnase1l3 (deoxyribonuclease 1-like 3)
- Slco5a1 (solute carrier organic anion transporter family, member 5A1)
- Fnbp1 (formin binding protein 1)
- 4930556N13Rik (RIKEN cDNA 4930556N13 gene)
- Ptcd2 (pentatricopeptide repeat domain 2)
- Zdhhc23 (zinc finger, DHHC domain containing 23)
- Fgfr4 (fibroblast growth factor receptor 4)
- Bcl2l14 (BCL2 like 14)
- Mtmr4 (myotubularin related protein 4)
- Naaa (N-acylethanolamine acid amidase)
- Serpinb9 (serine (or cysteine) peptidase inhibitor, clade B, member 9)
- Tbc1d9 (TBC1 domain family, member 9)
- 4930529I22Rik (RIKEN cDNA 4930529I22 gene)
- Trpm2 (transient receptor potential cation channel, subfamily M, member 2)
- Slc66a1 (solute carrier family 66 member 1)
- Epsti1 (epithelial stromal interaction 1)
- Akr7a5 (aldo-keto reductase family 7, member A5)
- Pgs1 (phosphatidylglycerophosphate synthase 1)
- 4933424L07Rik (RIKEN cDNA 4933424L07 gene)
- Cbfa2t3 (CBFA2/RUNX1 translocation partner 3)
- Slc12a6 (solute carrier family 12, member 6)
- Dock5 (dedicator of cytokinesis 5)
- Npffr2 (neuropeptide FF receptor 2)
- H2-Aa (histocompatibility 2, class II antigen A, alpha)
- Kcnk6 (potassium inwardly-rectifying channel, subfamily K, member 6)
- Wdr86 (WD repeat domain 86)
- Fmnl2 (formin-like 2)
- 9530086P17Rik (RIKEN cDNA 9530086P17 gene)
- Synj1 (synaptojanin 1)
- Camk1d (calcium/calmodulin-dependent protein kinase ID)
- Gpr33 (G protein-coupled receptor 33)
- Batf3 (basic leucine zipper transcription factor, ATF-like 3)
- 5430437J10Rik (RIKEN cDNA 5430437J10 gene)
- Rp2 (retinitis pigmentosa 2 homolog)
- AU021128 (expressed sequence AU021128)
- LOC100503912
- Oprd1 (opioid receptor, delta 1)
- D4Ertd179e (DNA segment, Chr 4, ERATO Doi 179, expressed)
- Lztfl1 (leucine zipper transcription factor-like 1)
- Gpr4 (G protein-coupled receptor 4)
- Tifab (TRAF-interacting protein with forkhead-associated domain, family member B)
- Cd86 (CD86 antigen)
- Tktl1 (transketolase-like 1)
- Ppt1 (palmitoyl-protein thioesterase 1)
